Organism: Xenopus laevis
Source: Gene Ontology annotations
Aspect: molecular function
Evidence codes: IEA electronic annotation; ISS sequence or structural similarity

Genes annotated directly (2):
- srf.L: enables, ISS; IEA
- srf.S: enables, IEA

GO term: serum response element binding
Binding to a serum response element (SRE), a short sequence with dyad symmetry found in the promoters of some of the cellular immediate-early genes, regulated by serum.
Identifier: GO:0010736
Parent terms: is a RNA polymerase II cis-regulatory region sequence-specific DNA binding
